R-KETOPROFEN
Homo sapiens, Probes & Drugs

Targets (5):
- CXCL8 (C-X-C motif chemokine ligand 8): biochemical pActivity 7.7
- CXCR1 (C-X-C motif chemokine receptor 1): biochemical pActivity 7.47
- CXCR2 (C-X-C motif chemokine receptor 2): biochemical pActivity 7.47
- HIF1A (hypoxia inducible factor 1 subunit alpha): biochemical pActivity 4.8
- THPO (thrombopoietin): biochemical pActivity 4.9
